Organism: Homo sapiens
Source: DSigDB
Evidence: ChEMBL activity

Targets (1):
- ALDH1A1 (aldehyde dehydrogenase 1 family member A1): Potency 28183.8 nM

Compound: o-Tolidine
